Organism: Homo sapiens
Source: Harmonizome
Proteins participating in complexes by manual literature curation

MLPH, MYO5A, RAB27A (Rab27a-Mlph-Myo5a complex)
ARHGEF25, GNAQ, RHOA (GNAQ-GEFT-RHOA complex)
STX7, STX8, VAMP8, VTI1B (SNARE complex (Vti1b, Stx7, Stx8, Vamp8))
ITGB1, PKD1, RAP1A (ITGB1-RAP1A-PKD1 complex)
CORO2A, GPS2, HDAC3, NCOR1, TBL1X, TBL1XR1 (NCOR complex)
GNA12, ITGAV, P2RY2 (ITGAV-P2RY2-GNA12 complex)
SNX1, SNX6 (SNX complex (SNX1, SNX6))
CCNT1, CDK9, CPSF2, NUCLEOLIN, POLR2A, PPARGC1A (POLR2A-CCNT1-CDK9-NCL-LEM6-CPSF2 complex)
STX6, VAMP3, VTI1A (SNARE complex (VAMP3, STX6, VTI1A))
EIF4A1, EIF4E, MKNK1 (MNK1-eIF4F complex)
CCND2, CDK4, SERTAD1 (p34(SEI-1)-CDK4-CyclinD2 complex)
SNAP23, STX2 (SNARE complex (STX2, SNAP23))
ITGA9, ITGB1, VCAM1 (ITGA9-ITGB1-VCAM1 complex; A protein complex that consists of an alpha9-beta1 integrin complex bound to vascular cell adhesion molecule-1. (Gene Ontology, GO_0071065))
ITGA5, ITGB1, SPP1 (ITGA5-ITGB1-SPP1 complex; A protein complex that consists of an alpha5-beta1 integrin complex bound to osteopontin. (Gene Ontology, GO_0071128))
PPP1CA, PPP1R10 (PNUTS-PP1 complex)
ECSIT, NDUFS3, TOMM20 (Ecsit complex (ECSIT, NDUFS3, TOM20))
CASC3, EIF4A3, MAGOH, RBM8A, UPF3B, PYM1 (Exon junction complex (F4A3-MLN51-UPF3B-MAGOH-Y14-PYM))
CD3E, CD3G (Cd3g-Cd3e complex)
ITGB5, PTK2, PXN (PXN-ITGB5-PTK2 complex)
CAV1, NOS3, NOSTRIN (NOS3-CAV1-NOSTRIN complex)
KDR, NRP1, VEGFA (VEGFA(165)-VEGFR2-NRP1 complex)
IL12A, IL12B (IL-12 heterodimer complex)
BRD4, CCNT1, CDK9, MED1 (P-TEFb-BRD4-TRAP220 complex)
E2F5, HDAC1, RBL2 (E2f5-Rbl2-Hdac1 complex)
SKI, SKIL, SMAD4 (SMAD4-SNO-SKI complex)
NRP2, VEGFC (NRP2-VEGFC complex)
HDAC2, RCOR1 (CoREST-HDAC2 complex)
BARD1, BRCA1, POLR2A (BRCA1-BARD1-POLR2A complex)
SH3GL3, SH3KBP1 (CIN85-SH3GL3 complex)
BIRC5, XPO1 (CRM1-Survivin mitotic complex)

Collection: CORUM Protein Complexes
